Organism: Aspergillus nidulans FGSC A4
Source: Gene Ontology annotations
Aspect: molecular function
Evidence codes: IBA biological aspect of ancestor

Genes annotated directly (1):
- ANIA_08604 (GNAT family N-acetyltransferase): enables, IBA

GO term: protein-N-terminal-alanine acetyltransferase activity
Catalysis of the reaction: acetyl-CoA + N-terminal L-alanyl-[protein] = CoA + H+ + N-terminal N(alpha)-acetyl-L-alanyl-[protein].
Identifier: GO:0008999
Synonyms: peptide-alanine-alpha-N-acetyltransferase activity
Parent terms: is a protein-N-terminal amino-acid acetyltransferase activity
